PCDH11Y (Homo sapiens): relations recorded in curated interaction databases

PCDH11Y interacts with HNRNPL (BioGRID) [PMID 28611215]; PSMD14 (BioGRID) [PMID 30745168].